# chromosome 17q12 deletion syndrome

Organism: Caenorhabditis elegans
Source: Alliance of Genome Resources disease annotations
Evidence codes: IEA electronic annotation

A chromosomal deletion syndrome that has material basis in a chromosome 17q12 deletion and that is characterized by renal cystic disease, maturity onset diabetes of the young type 5, cognitive impairment, developmental delay (particularly of speech), autistic traits and autism spectrum disorder.

Associated genes (4):
- C04F12.8 (Protein-tyrosine-phosphatase): implicated via orthology, IEA based on CG15528 (Dme)
- T28F3.5 (acetyl-CoA carboxylase): implicated via orthology, IEA based on Acc (Dme)
- aatf-1 (Protein BFR2): implicated via orthology, IEA based on Aatf (Dme)
- pod-2 (acetyl-CoA carboxylase;biotin carboxylase): implicated via orthology, IEA based on Acc (Dme)

Identifier: DOID:0060404
Synonyms: 17q12 microdeletion syndrome
Parent terms: is a autosomal dominant disease; is a chromosomal deletion syndrome
